NURR1 (part 3 of 3)
Homo sapiens, Harmonizome dataset MotifMap Predicted Transcription Factor Targets

nuclear receptor subfamily 4, group A, member 2. This gene encodes a member of the steroid-thyroid hormone-retinoid receptor superfamily. The encoded protein may act as a transcription factor. Mutations in this gene have been associated with disorders related to dopaminergic dysfunction, including Parkinson disease, schizophernia, and manic depression. Misregulation of this gene may be associated with rheumatoid arthritis. Alternatively spliced transcript variants have been described, but their biological validity has not been determined. [provided by RefSeq, Jul 2008] (NCBI Entrez Gene Database, 4929)

Set type: transcription factor
Association: target gene-transcription factor associations predicted using known transcription factor binding site motifs
Measurement: association by computational motif search

Genes, continued:
PLEKHM1, PLEKHM3, PLEKHN1, PLEKHO1, PLEKHS1, PLIN2, PLK3, PLP1, PLP2, PLPP2, PLPP4, PLPP7, PLPPR1, PLPPR2, PLPPR5, PLRG1, PLS1, PLS3, PLSCR4, PLXNA1, PLXNA2, PLXNA3, PLXNA4, PLXNB1, PLXNB2,
PLXNC1, PM20D2, PMFBP1, PMM1, PMP22, PMPCA, PMS1, PMS2, PMS2P4, PNCK, PNISR, PNKD, PNKP, PNLIP, PNLIPRP1, PNLIPRP2, PNMA2, PNMA5, PNOC, PNPLA1, PNPLA2, PNPLA8, PNRC1, PODN, POFUT1,
POFUT3, POFUT4, POGLUT2, POLA1, POLA2, POLD1, POLD2, POLE, POLE2, POLG, POLI, POLN, POLR1A, POLR1B, POLR1C, POLR1D, POLR1E, POLR2F, POLR2G, POLR2H, POLR3A, POLR3C, POLR3D, POLR3G, POM121,
POMGNT1, POMP, POMT2, PON3, POP1, POPDC1, POR, POU2F2, POU2F3, POU4F1, POU5F1, PP12613, PP2D1, PPARGC1A, PPARGC1B, PPCDC, PPEF1, PPFIA1, PPFIA2, PPFIA3, PPFIA4, PPFIBP2, PPIA, PPIC, PPIE,
PPIF, PPIH, PPIL1, PPIL2, PPIL3, PPIP5K1, PPM1D, PPM1K, PPM1L, PPM1M, PPM1N, PPOX, PPP1CC, PPP1R12B, PPP1R12C, PPP1R13B, PPP1R13B-DT, PPP1R13L, PPP1R14B, PPP1R14D, PPP1R16B, PPP1R17, PPP1R1B, PPP1R1C, PPP1R26,
PPP1R36, PPP1R3C, PPP1R3F, PPP1R8, PPP1R9A, PPP2CA, PPP2R2A, PPP2R2B, PPP2R2B-IT1, PPP2R3A, PPP2R5A, PPP2R5B, PPP2R5C, PPP2R5D, PPP2R5E, PPP3CA, PPP3CA-DT, PPP3CC, PPP3R1, PPP4C, PPP4R1L, PPP4R3A, PPP6R2, PPP6R3, PPRC1,
PPT1, PPY, PQBP1, PRAG1, PRAP1, PRCC, PRCD, PRCP, PRDM10, PRDM11, PRDM12, PRDM14, PRDM15, PRDM16, PRDM4, PRDM5, PRDM6, PRDX4, PRDX6, PREB, PRELID1, PREPL, PREX1, PRF1, PRICKLE1,
PRICKLE2-AS2, PRICKLE2-AS3, PRICKLE3, PRIM1, PRIM2, PRIMA1, PRKAB2, PRKACB, PRKAG1, PRKAG2, PRKAG3, PRKAR1A, PRKCD, PRKCE, PRKCH, PRKCZ, PRKG1, PRKG2, PRKN, PRKXP1, PRLH, PRMT1, PRMT2IP, PRMT5, PRMT6,
PRMT7, PRMT8, PRND, PRNT, PROB1, PROC, PROCA1, PRODH, PROK1, PRORSD1P, PROSER1, PROSER2, PRPF39, PRPH, PRPS1, PRPSAP2, PRR14, PRR19, PRR5, PRR5L, PRR7-AS1, PRRC2B, PRRC2C, PRRG1, PRRG2,
PRRG3, PRRX1, PRRX2, PRSS21, PRSS3, PRSS35, PRSS36, PRSS40A, PRSS42P, PRSS48, PRSS50, PRSS55, PRSS58, PRSS8, PRTFDC1, PRUNE1, PRUNE2, PRX, PRXL2A, PSCA, PSEN1, PSEN2, PSMA2, PSMA7, PSMB11,
PSMB2, PSMB7, PSMC3, PSMC6, PSMD10, PSMD14, PSMD3, PSMD6-AS2, PSME1, PSME2, PSME3, PSME4, PSMF1, PSMG1, PSMG2, PSORS1C1, PSORS1C3, PSPC1, PSPH, PSPN, PSTPIP1, PTBP2, PTCD3, PTCH1, PTCH2,
PTCHD1, PTCHD4, PTCSC3, PTDSS1, PTF1A, PTGDR2, PTGER3, PTGER4, PTGES2, PTGFR, PTGFRN, PTGR3, PTGS1, PTH1R, PTK2, PTK2B, PTK6, PTK7, PTMA, PTMS, PTP4A1, PTPA, PTPDC1, PTPN1, PTPN13,
PTPN18, PTPN21, PTPN3, PTPN4, PTPN5, PTPN7, PTPN9, PTPRA, PTPRB, PTPRCAP, PTPRD, PTPRE, PTPRF, PTPRG, PTPRG-AS1, PTPRJ, PTPRK, PTPRO, PTPRU, PTPRVP, PTRH1, PTRHD1, PTTG2, PTX4, PUDP,
PUF60, PURG, PUS1, PUS3, PVALB, PVT1, PWP1, PWWP2A, PWWP2B, PXDNL, PXN, PXN-AS1, PYDC1, PYGL, PYGO1, PYGO2, PYM1, PYROXD2, PYY, PZP, QARS, QRICH1, QSER1, QTGAL, QTRT1,
QTRT2, R3HCC1, R3HDM1, R3HDM2, R3HDML, RAB11A, RAB11FIP1, RAB11FIP3, RAB11FIP4, RAB12, RAB14, RAB15, RAB1B, RAB23, RAB27A, RAB2A, RAB2B, RAB31, RAB32, RAB33A, RAB34, RAB37, RAB39A, RAB39B, RAB3GAP2,
RAB3IL1, RAB40B, RAB42, RAB4A, RAB5A, RAB5C, RAB6A, RAB6B, RAB8A, RAB8B, RABAC1, RABEP2, RABGAP1L, RABGGTA, RAC2, RACGAP1, RAD17, RAD21L1, RAD23A, RAD51AP1, RAD51D, RAD54L, RAD9A, RAET1G, RAG1,
RAI1, RAI14, RAI2, RALA, RALB, RALBP1, RALGAPA1, RALGAPA2, RALGAPB, RALGPS1, RALGPS2, RAMP1, RANBP10, RANBP17, RAP1GAP, RAP1GAP2, RAP2C, RAPGEF1, RAPGEF2, RAPGEF3, RAPGEF4, RAPGEF4-AS1, RAPGEF5, RAPH1, RARA,
RARB, RARG, RARS2, RASA2, RASAL1, RASD1, RASEF, RASGEF1A, RASGRF1, RASGRF2, RASGRP1, RASGRP2, RASGRP4, RASIP1, RASL10B, RASL11B, RASSF1, RASSF10, RB1, RBBP6, RBCK1, RBFOX1, RBFOX3, RBKS, RBL1,
RBL2, RBM14, RBM14-RBM4, RBM17, RBM23, RBM24, RBM26-AS1, RBM28, RBM33, RBM38, RBM39, RBM4, RBM41, RBM45, RBM5, RBMS1, RBMS2, RBMX, RBP1, RBP2, RBP4, RBP5, RBP7, RBPJ, RBPMS,
RBSG2, RBSN, RBX1, RC3H2, RCAN1, RCAN3, RCAN3AS, RCC1L, RCL1, RCN1, RCN3, RCOR1, RCOR2, RCSD1, RCVRN, RDH16, RDH8, RDM1, RECK, RECQL4, RECQL5, REEP2, REG3A, REG4, RELB,
RELCH, RELN, RELT, REM1, REPIN1, REPS1, REPS2, RER1, RERE, RERGL, REST, RET, RETREG3, RETSAT, REV1, REXO1, REXO2, REXO6P, RFC1, RFC5, RFX3, RFX4, RFX7, RGL1, RGN,
RGPD4, RGR, RGS10, RGS12, RGS14, RGS17, RGS22, RGS3, RGS4, RGS6, RGS7BP, RGS9, RGS9BP, RHBDD1, RHBDF1, RHBDF2, RHBDL1, RHBDL2, RHCG, RHD, RHEB, RHEX, RHNO1, RHOBTB1, RHOBTB2,
RHOBTB3, RHOD, RHOH, RHOQ, RHOV, RHOXF1, RHOXF2B, RHPN2, RIBC1, RIC3, RIC8A, RICTOR, RIGI, RIMKLA, RIMKLB, RIMOC1, RIMS1, RIMS2, RIMS3, RIN1, RIN2, RIN3, RING1, RIOK1, RIOK3,
RIPK3, RIPK4, RIPOR3, RIPPLY1, RIPPLY2, RIPPLY3, RMI2, RNA5SP244, RNASE10, RNASE12, RNASE13, RNASE4, RNASE7, RNASEL, RNASET2, RND3, RNF10, RNF123, RNF130, RNF133, RNF14, RNF141, RNF144B, RNF145, RNF148,
RNF150, RNF151, RNF166, RNF169, RNF175, RNF183, RNF185, RNF186, RNF19A, RNF2, RNF207, RNF213, RNF214, RNF217, RNF220, RNF224, RNF26, RNF31, RNF38, RNF5, RNGTT, RNLS, RNPC3, RNPEP, RNPEPL1,
RNU5E-1, RNU6-31P, RNU6-67P, RNU6-72P, ROBO1, ROBO2, ROBO3, ROBO4, ROPN1, ROR1, ROR2, RORB, RP1, RP9, RP9P, RPAP1, RPAP2, RPF1, RPGR, RPGRIP1, RPGRIP1L, RPH3A, RPH3AL, RPIA, RPL11,
RPL13, RPL13AP20, RPL15, RPL18, RPL19, RPL19P12, RPL21, RPL24, RPL29, RPL3, RPL30, RPL35, RPL35A, RPL36A, RPL36A-HNRNPH2, RPL5, RPL7, RPL7L1, RPLP0, RPP21, RPP40, RPRM, RPRML, RPS11, RPS13,
RPS15A, RPS16, RPS19BP1, RPS24, RPS27L, RPS29, RPS5, RPS6KA1, RPS6KA4, RPS6KA6, RPS6KB2, RPS6KL1, RPSAP52, RPTN, RPUSD2, RPUSD4, RRAGB, RRAGC, RRBP1, RREB1, RRM1, RRP1, RRP1B, RRP36, RRP7BP,
RRP8, RRP9, RSAD1, RSF1, RSPH14, RSPH9, RSPO4, RSRC1, RSU1, RTBDN, RTCA, RTEL1-TNFRSF6B, RTKN, RTL1, RTL3, RTL4, RTL6, RTL9, RTN1, RTN3, RTN4, RTN4IP1, RTP1, RTP2, RUBCN,
RUFY4, RUMY4, RUNDC3A, RUNX1, RUNX1-IT1, RUNX2, RUNX3, RUSC1-AS1, RUSC2, RUVBL2, RWDD3, RWDD4, RXFP4, RXRA, RXRB, RXRG, RXYLT1, RYBP, RYR1, RYR2, RYR3, S100A1, S100A11, S100A14, S100A3,
S100A4, S100A5, S100A8, S100G, S100PBP, S100Z, S1PR3, SAA2, SAA3P, SACK1B, SACK1D, SACK1G, SACM1L, SACS, SAFB, SAMD11, SAMD12-AS1, SAMD13, SAMD15, SAMD3, SAMD4A, SAMD7, SAMD8, SAMM50, SAMSN1,
SAP30BP, SAP30L, SARDH, SARS1, SARS2, SART3, SASH3, SAT1, SAT2, SATB1, SAV1, SAXO1, SAXO4, SBDS, SBF2-AS1, SBK2, SC5D, SCAF4, SCAMP1, SCAND1, SCAND2P, SCAP, SCAPER, SCARA5, SCARF2,
SCARNA11, SCARNA15, SCARNA18, SCARNA21, SCARNA22, SCARNA27, SCARNA5, SCARNA7, SCD5, SCEL, SCFD1, SCG5, SCGB1A1, SCGB2A2, SCGB3A1, SCHIP1, SCIMP, SCLT1, SCMH1, SCML2, SCN10A, SCN11A, SCN2A, SCN4B, SCN5A,
SCO1, SCOC, SCP2, SCP2D1, SCPEP1, SCT, SCUBE1, SCYL1, SDC1, SDCBP2, SDCCAG8, SDF2, SDHA, SDK1, SDK2, SDS, SEC13, SEC14L1, SEC14L3, SEC16A, SEC16B, SEC22B, SEC22C, SEC23B, SEC23IP,
SEC24D, SEC31A, SEC31B, SEC61A1, SEC61G, SEC62, SECISBP2L, SEL1L, SEL1L3, SELENBP1, SELENOH, SELENOK, SELENOM, SELENON, SELENOT, SELL, SELP, SEM1, SEMA3B, SEMA3E, SEMA3F, SEMA3G, SEMA4A, SEMA4C, SEMA4G,
SEMA5A, SEMA5B, SEMA6D, SEMA7A, SENP1, SENP2, SENP3-EIF4A1, SENP6, SENP8, SEPHS1, SEPTIN1, SEPTIN11, SEPTIN2, SEPTIN4, SEPTIN9, SERF2, SERGEF, SERHL, SERINC3, SERP2, SERPINA11, SERPINB1, SERPINB10, SERPINB12, SERPINB13,
SERPINB2, SERPINB3, SERPINB7, SERPINB8, SERPIND1, SERPINE1, SERPINE2, SERPINE3, SERPINF1, SERPINH1, SERTAD2, SESN2, SESN3, SET, SETD1A, SETD1B, SETD2, SETD3, SETD5, SETD6, SETD9, SETDB2, SEZ6, SEZ6L, SF1,
SF3B1, SF3B2, SF3B4, SFI1, SFRP2, SFSWAP, SFTPB, SFXN3, SFXN5, SGCD, SGCZ, SGIP1, SGK2, SGMS1, SGO1, SGO1-AS1, SGPL1, SGPP2, SGSH, SGSM1, SGSM2, SGSM3, SGTB, SH2B1, SH2B3,
SH2D2A, SH2D4B, SH2D6, SH2D7, SH3BGR, SH3BGRL2, SH3BP1, SH3BP2, SH3BP5L, SH3GL2, SH3GLB2, SH3PXD2A, SH3PXD2A-AS1, SH3RF2, SH3RF3, SH3TC1, SH3TC2, SHANK1, SHANK2, SHANK2-AS3, SHANK3, SHB, SHE, SHF, SHH,
SHISA3, SHISA4, SHISA6, SHISA8, SHISAL2B, SHMT2, SHOC2, SHOX2, SHPRH, SHROOM1, SHROOM2, SHROOM3, SHTN1, SIAH3, SIDT1, SIDT2, SIGLEC1, SIGLEC10, SIGLEC15, SIGLEC9, SIK1, SIL1, SIM2, SIMC1, SIN3B,
SIPA1, SIPA1L1, SIRPB1, SIRPG, SIRT1, SIRT2, SIRT6, SIVA1, SIX3, SIX4, SIX5, SKIC8, SKOR1, SKP1, SKP2, SLA, SLAIN1, SLAMF1, SLAMF6, SLAMF8, SLAMF9, SLC10A5, SLC10A7, SLC11A2, SLC12A1,
SLC12A5, SLC12A8, SLC13A3, SLC13A5, SLC14A1, SLC14A2, SLC15A1, SLC16A1, SLC16A10, SLC16A11, SLC16A2, SLC16A3, SLC16A5, SLC17A4, SLC17A6, SLC18A1, SLC19A1, SLC19A4P, SLC1A1, SLC1A2, SLC1A3, SLC1A4, SLC20A1, SLC22A11, SLC22A12,
SLC22A15, SLC22A23, SLC22A4, SLC22A5, SLC23A2, SLC23A3, SLC24A1, SLC24A3, SLC24A4, SLC24A5, SLC25A1, SLC25A10, SLC25A11, SLC25A12, SLC25A19, SLC25A22, SLC25A24, SLC25A25, SLC25A26, SLC25A28, SLC25A3, SLC25A35, SLC25A37, SLC25A42, SLC25A45,
SLC25A47, SLC25A48, SLC25A53, SLC26A11, SLC26A3, SLC26A4, SLC26A8, SLC26A9, SLC27A1, SLC27A5, SLC28A1, SLC28A3, SLC29A1, SLC29A2, SLC29A4, SLC2A13, SLC2A2, SLC2A4, SLC2A4RG, SLC2A5, SLC2A6, SLC2A8, SLC30A10, SLC30A2, SLC30A9,
SLC31A1, SLC34A1, SLC34A2, SLC35A1, SLC35B1, SLC35B3, SLC35B4, SLC35C1, SLC35D3, SLC35E2B, SLC35E3, SLC35F2, SLC35F3, SLC35F4, SLC35F6, SLC36A3, SLC37A2, SLC38A1, SLC38A10, SLC38A2, SLC38A3, SLC38A7, SLC39A13, SLC39A14, SLC39A6,
SLC3A2, SLC40A1, SLC41A2, SLC41A3, SLC43A2, SLC43A3, SLC44A2, SLC44A3, SLC44A5, SLC45A1, SLC45A3, SLC45A4, SLC46A1, SLC47A2, SLC48A1, SLC49A4, SLC4A2, SLC4A3, SLC4A4, SLC4A5, SLC4A7, SLC4A8, SLC4A9, SLC50A1, SLC51B,
SLC5A11, SLC5A3, SLC5A6, SLC60A1, SLC66A1, SLC66A2, SLC66A3, SLC67A1, SLC67A2, SLC68A1, SLC6A1, SLC6A1-AS1, SLC6A12, SLC6A17, SLC6A5, SLC6A8, SLC6A9, SLC7A1, SLC7A11-AS1, SLC7A2, SLC7A3, SLC7A6, SLC7A7, SLC7A9, SLC8A1,
SLC8A3, SLC9A2, SLC9A7, SLC9A8, SLC9A9, SLC9A9-AS1, SLC9B2, SLC9C1, SLCO1A2, SLCO1B1, SLCO1B3, SLCO1B7, SLCO1C1, SLCO2A1, SLCO3A1, SLCO4A1, SLCO6A1, SLF1, SLFN14, SLIT1, SLIT2, SLIT2-IT1, SLIT3, SLITRK1, SLITRK6,
SLN, SLURP1, SLX4, SMAD1, SMAD3, SMAD4, SMAD6, SMAGP, SMAP1, SMARCA4, SMARCA5, SMARCAD1, SMARCAL1, SMARCB1, SMARCD3, SMC1A, SMC1B, SMC2, SMC5, SMCHD1, SMCP, SMDT1, SMIM1, SMIM10L2A, SMIM13,
SMIM17, SMIM2-IT1, SMIM21, SMIM26, SMIM3, SMIM35, SMIM45, SMKR1, SMNDC1, SMO, SMOC1, SMOC2, SMOX, SMPD3, SMPDL3A, SMS, SMTN, SMTNL2, SMYD1, SMYD2, SMYD5, SNAP23, SNAP25, SNAP29, SNAP91,
SNAPC4, SNAPC5, SNCAIP, SNCAIP-AS3, SNED1, SNF8, SNHG16, SNHG28, SNHG4, SNHG7, SNN, SNORA1, SNORA10, SNORA11, SNORA11B, SNORA11D, SNORA19, SNORA21, SNORA25, SNORA29, SNORA35, SNORA36C, SNORA38, SNORA38B, SNORA40,
SNORA48, SNORA49, SNORA54, SNORA58, SNORA62, SNORA63, SNORA64, SNORA68, SNORA70, SNORA70C, SNORA71A, SNORA71B, SNORA77, SNORA8, SNORA9, SNORD10, SNORD103A, SNORD111, SNORD112, SNORD113-1, SNORD113-2, SNORD113-7, SNORD113-9, SNORD114-16, SNORD114-19,
SNORD114-30, SNORD114-4, SNORD114-5, SNORD114-6, SNORD114-9, SNORD116-8, SNORD12, SNORD121A, SNORD123, SNORD124, SNORD19, SNORD1C, SNORD27, SNORD36C, SNORD37, SNORD38A, SNORD38B, SNORD43, SNORD46, SNORD5, SNORD51, SNORD56, SNORD58C, SNORD59B, SNORD61,
SNORD63, SNORD65, SNORD67, SNORD72, SNORD73A, SNORD74, SNORD77, SNORD84, SNORD9, SNORD91A, SNORD92, SNORD94, SNORD95, SNRK, SNRK-AS1, SNRNP200, SNRNP48, SNRNP70, SNRPA, SNRPC, SNRPN, SNTA1, SNTG1, SNTG2, SNX13,
SNX19, SNX2, SNX25, SNX29, SNX30, SNX4, SNX5, SNX7, SNX8, SOAT1, SOAT2, SOCS2-AS1, SOCS4, SOCS5, SOCS6, SOCS7, SOD1, SOD2, SOFU1, SOHLH1, SORBS1, SORBS3, SORCS2, SORCS3, SORL1,
SORT1, SOS1, SOS2, SOWAHD, SOX12, SOX13, SOX14, SOX17, SOX2-OT, SOX3, SOX5, SOX6, SP110, SP140, SP2, SP3, SP4, SP5, SP6, SP8, SPACA1, SPACA5, SPAG5, SPAG8, SPART-AS1,
SPATA1, SPATA13, SPATA19, SPATA20, SPATA31H1, SPATA32, SPATA7, SPATA8, SPATA8-AS1, SPATS1, SPC24, SPCS2, SPDYA, SPDYC, SPECC1, SPECC1L, SPEF1, SPEF2, SPEG, SPEM2, SPEN, SPG11, SPG21, SPIB, SPIN1,
SPIN2B, SPINDOC, SPINT1, SPINT2, SPIRE2, SPMIP11, SPMIP5, SPMIP7, SPMIP8, SPN, SPNS2, SPNS3, SPOCD1, SPOCK1, SPOCK2, SPON1, SPPL2A, SPPL2B, SPRED1, SPRED2, SPRN, SPRR1A, SPRY2, SPRY3, SPRYD3,
SPSB1, SPSB3, SPSB4, SPTA1, SPTAN1, SPTBN1, SPTBN4, SPTSSB, SPZ1, SQLE, SQOR, SQSTM1, SRCAP, SRCIN1, SRD5A2, SREBF2, SRGAP1, SRGAP2, SRGAP2B, SRGAP2C, SRGAP2D, SRGAP3, SRGAP3-AS3, SRGN, SRI,
SRL, SRM, SRMS, SRPK2, SRPK3, SRPX2, SRRM2, SRRM3, SRRM4, SRRT, SRSF1, SRSF11, SRSF3, SS18, SSBP3, SSC5D, SSH1, SSH2, SSH3, SSPOP, SSR2, SSR3, SSR4, SSR4P1, SSRP1,
SSTR3, SSTR5, SSX2IP, ST14, ST18, ST3GAL3, ST3GAL6, ST6GAL1, ST6GAL2, ST6GALNAC5, ST6GALNAC6, ST7, ST7-AS2, ST7L, ST8SIA2, ST8SIA5, STAB1, STAG1, STARD10, STARD3, STARD8, STARD9, STAT1, STAT2, STAT4,
STAT5A, STAT5B, STAT6, STAU2, STBD1, STEAP3, STIL, STIM1, STIM2, STK25, STK31, STK32C, STK33, STK35, STK36, STK38, STK38L, STMN1, STMN3, STMN4, STMP1, STON1-GTF2A1L, STON2, STOX1, STPG1,
STPG4, STRA6, STRADA, STRC, STRIP2, STRN4, STUM, STX12, STX16, STX17, STX18, STX1A, STX2, STX4, STX8, STXBP3, STXBP5, STXBP6, STYXL1, STYXL2, SUCLG1, SUCNR1, SUFU, SUGP1, SULF1,
SULF2, SULT1A1, SULT1A2, SULT1A4, SULT1B1, SULT1E1, SULT6B1, SUN1, SUN5, SUPT20H, SUPT6H, SURF1, SURF2, SURF4, SUSD2, SUSD3, SUSD4, SUV39H2, SV2A, SV2B, SVEP1, SVIL, SVIP, SWAP70, SWINGN,
SWT1, SYCP2, SYDE1, SYK, SYMPK, SYN2, SYN3, SYNDIG1L, SYNE1, SYNE2, SYNE3, SYNE4, SYNGR1, SYNGR2, SYNGR4, SYNJ1, SYNJ2, SYNJ2-IT1, SYNM, SYNPO, SYNPO2, SYNPR, SYNRG, SYPL2, SYT11,
SYT13, SYT16, SYT2, SYT8, SYT9, SYTL1, SYTL4, SYVN1, SZRD1, TAAR6, TAB1, TAB2, TAC1, TACC1, TACC2, TACR2, TADA2B, TADA3, TAF1, TAF10, TAF15, TAF1C, TAF5L, TAF6, TAF8,
TAFA3, TAGAP, TAGLN2, TAGLN3, TAL1, TAMALIN, TAMM41, TANGO2, TANGO6, TANK, TAOK1, TAOK2, TAPBP, TAPBPL, TAPT1, TARBP2, TAS1R2, TAS1R3, TAS2R38, TAS2R39, TASOR2, TASP1, TAT, TBATA, TBC1D1,
TBC1D15, TBC1D16, TBC1D17, TBC1D19, TBC1D2, TBC1D22A, TBC1D22B, TBC1D25, TBC1D2B, TBC1D5, TBC1D7, TBC1D8, TBC1D9B, TBCE, TBL3, TBP, TBPL1, TBX18, TBX20, TBX21, TBX22, TBX3, TBX4, TBX6, TCEA1,
TCEA2, TCEA3, TCEAL1, TCEAL5, TCEAL6, TCEAL7, TCEAL8, TCEAL9, TCF12, TCF15, TCF20, TCF21, TCF4, TCF7, TCF7L2, TCFL5, TCIRG1, TCL1A, TCP10L3, TCP11, TCP11X2, TCTA, TCTN2, TDG, TDH,
TDO2, TDRD1, TDRD10, TDRD5, TDRD6, TDRD7, TDRG1, TDRKH, TEAD1, TEAD2, TEC, TECPR1, TECTA, TEDC1, TEF, TEKT3, TEKTIP1, TENM2, TENM4, TENT4A, TENT4B, TENT5C, TESC, TESK1, TESK2,
TESMIN, TET1, TET3, TEX10, TEX12, TEX13B, TEX19, TEX2, TEX26, TEX264, TEX35, TEX41, TEX55, TEX9, TF, TFAM, TFAP2A, TFAP2D, TFE3, TFEB, TFF1, TFF3, TFG, TFIP11, TFPI,
TG, TGFB3, TGFBI, TGFBR2, TGFBR3, TGFBR3L, TGIF1, TGM1, TGM2, TGM3, TGM5, TGM6, TGOLN2, TH, THADA, THAP11, THBD, THBS3, THBS4, THEM6, THEMIS2, THNSL1, THNSL2, THOC1, THOC2,
THOC5, THRA, THRB, THSD1, THSD4, THSD7B, TIA1, TIAL1, TIAM1, TIAM2, TIE1, TIFAB, TIGAR, TIGD3, TIGIT, TIMD4, TIMM10, TIMM10B, TIMM44, TIMMDC1, TINCR, TIPE1, TIPE2, TIPE3, TIRAP,
TJAP1, TJP1, TJP2, TJP3, TK2, TKFC, TKTL1, TKTL2, TLCD4-RWDD3, TLCD5, TLDC2, TLE3, TLK2, TLL2, TLN1, TLN2, TLR1, TLR8, TLX1, TM2D1, TM4SF18, TM6SF1, TM7SF2, TM9SF4, TMC1,
TMC3, TMC6, TMCC2, TMCO2, TMCO4, TMED6, TMEFF1, TMEM100, TMEM107, TMEM108, TMEM11, TMEM115, TMEM116, TMEM121B, TMEM126B, TMEM127, TMEM128, TMEM129, TMEM130, TMEM131L, TMEM132A, TMEM134, TMEM139, TMEM140, TMEM141,
TMEM144, TMEM147, TMEM14EP, TMEM150A, TMEM150B, TMEM151B, TMEM163, TMEM164, TMEM165, TMEM167A, TMEM167B, TMEM170A, TMEM170B, TMEM171, TMEM175, TMEM176A, TMEM178A, TMEM178B, TMEM179, TMEM181, TMEM182, TMEM184B, TMEM185A, TMEM190, TMEM200A,
TMEM201, TMEM202, TMEM204, TMEM205, TMEM207, TMEM208, TMEM213, TMEM214, TMEM215, TMEM218, TMEM222, TMEM229B, TMEM232, TMEM234, TMEM237, TMEM239, TMEM240, TMEM242, TMEM245, TMEM256, TMEM260, TMEM266, TMEM268, TMEM272, TMEM273,
TMEM38A, TMEM41A, TMEM43, TMEM45A, TMEM47, TMEM50A, TMEM51, TMEM52, TMEM52B, TMEM63B, TMEM63C, TMEM68, TMEM72, TMEM74, TMEM86A, TMEM87B, TMEM88, TMEM89, TMEM8B, TMEM9, TMEM91, TMEM92, TMEM94, TMEM95, TMEM98,
TMIGD1, TMOD1, TMPPE, TMPRSS11E, TMPRSS12, TMPRSS15, TMPRSS2, TMPRSS3, TMPRSS4, TMPRSS5, TMPRSS6, TMPRSS7, TMSB15A, TMTC1, TMX3, TNC, TNFAIP1, TNFAIP2, TNFAIP3, TNFAIP8L2-SCNM1, TNFRSF12A, TNFRSF1B, TNFRSF25, TNFRSF4, TNFRSF8,
TNFSF12, TNFSF12-TNFSF13, TNFSF15, TNIP1, TNK2, TNKS, TNNC2, TNNI1, TNNI2, TNNT2, TNNT3, TNP1, TNR, TNRC18, TNRC6A, TNRC6B, TNS1, TNS2, TNXB, TOB1-AS1, TOB2, TOGARAM2, TOM1, TOM1L1, TOM1L2,
TOMM22, TOMM5, TOP1, TOP1MT, TOP1P1, TOP2A, TOP3B, TOP6BL, TOPAZ1, TOR1AIP1, TOX2, TOX4, TP53AIP1, TP53BP1, TP53I3, TP53INP1, TP63, TP73, TPBGL, TPD52L1, TPD52L3, TPGS1, TPGS2, TPH2, TPM1,
TPM2, TPM3, TPM4, TPO, TPP1, TPPP2, TPRA1, TPRG1, TPRN, TPST2, TPTE2P5, TPX2, TRA, TRABD2A, TRAC, TRADD, TRAF3, TRAF3IP2, TRAF3IP3, TRAF4, TRAF5, TRAFD1, TRAIP, TRAK1, TRAK2,
TRAM1L1, TRAM2, TRAM2-AS1, TRAPPC10, TRAPPC12, TRAPPC14, TRAPPC3, TRAPPC4, TRAPPC6A, TRAPPC9, TRAT1, TRD, TRDMT1, TRDN, TREM1, TREM2, TRERF1, TREX1, TRHDE, TRIB1, TRIB2, TRIM13, TRIM15, TRIM16L, TRIM2,
TRIM21, TRIM27, TRIM28, TRIM31, TRIM32, TRIM33, TRIM35, TRIM36, TRIM37, TRIM38, TRIM41, TRIM42, TRIM47, TRIM54, TRIM55, TRIM56, TRIM58, TRIM63, TRIM66, TRIM69, TRIM73, TRIM9, TRIML1, TRIML2, TRIO,
TRIOBP, TRIP10, TRIP12, TRIP4, TRMT1, TRMT44, TRMT61A, TRMT9B, TRMU, TRNP1, TRPC1, TRPC2, TRPC4AP, TRPC5OS, TRPC7, TRPM1, TRPM3, TRPM4, TRPM6, TRPM7, TRPM8, TRPV3, TRPV5, TRPV6, TRRAP,
TRUB1, TSACC, TSBP1, TSC1, TSC2, TSC22D2, TSC22D4, TSEN54, TSFM, TSGA13, TSHZ1, TSHZ2, TSKU, TSLIG3C, TSLP, TSNARE1, TSNAX, TSNAX-DISC1, TSPAN10, TSPAN12, TSPAN13, TSPAN14, TSPAN15, TSPAN16, TSPAN17,
TSPAN18, TSPAN31, TSPAN32, TSPAN33, TSPAN4, TSPOAP1, TSPOAP1-AS1, TSPYL1, TSPYL2, TSPYL6, TSSC4, TSSK4, TTBK1, TTC12, TTC13, TTC17, TTC19, TTC21A, TTC21B, TTC23L, TTC28-AS1, TTC3, TTC34, TTC36, TTC39A,
TTC41P, TTC6, TTC7A, TTC9, TTC9B, TTF2, TTLL1, TTLL10, TTLL11, TTLL12, TTLL13, TTLL4, TTLL5, TTLL7, TTLL9, TTN, TTPA, TTTY12, TTYH1, TTYH2, TTYH3, TUB, TUBA3E, TUBA4B, TUBA8,
TUBAL3, TUBB, TUBB1, TUBB2A, TUBB3, TUBB4B, TUBGCP3, TUBGCP4, TUBGCP6, TULP1, TULP3, TUSC3, TUT4, TUT7, TVP23B, TVP23C, TWIST1, TWIST2, TXLNG, TXN2, TXNDC12, TXNDC17, TXNDC5, TXNDC8, TXNRD1,
TXNRD2, TYMP, TYR, TYRO3, TYRP1, TYW1B, U2AF1, U2AF1L4, U2SURP, UBA1, UBA3, UBA5, UBA52, UBAC1, UBAC2, UBALD2, UBAP1, UBAP1L, UBAP2, UBAP2L, UBASH3B, UBC, UBE2C, UBE2D2, UBE2D3,
UBE2D4, UBE2E1, UBE2E3, UBE2F, UBE2I, UBE2M, UBE2N, UBE2Q1, UBE2U, UBE2W, UBE2Z, UBE3A, UBE3B, UBE3D, UBE4A, UBE4B, UBL3, UBL7, UBL7-DT, UBR2, UBR4, UBTF, UBXN11, UBXN4, UBXN8,
UCHL1-DT, UCHL3, UCHL5, UCK2, UCMA, UCP1, UCP2, UCP3, UEVLD, UFSP1, UGDH-AS1, UGGT2, UGT1A7, UGT2A1, UGT2A2, UGT3A1, ULBP3, ULK1, ULK3, ULK4, UMOD, UMODL1, UNC119, UNC13C, UNC13D,
UNC45A, UNC50, UNC5A, UNC5B-AS1, UNC5CL, UNC5D, UNC80, UNC93B1, UNCX, UPB1, UPF3A, UPK1A, UPK3B, UPP1, UPP2, UPRT, UQCC6, UQCRFS1, UQCRH, UQCRQ, URB2, URI1, UROC1, USE1, USH2A,
USP16, USP18, USP19, USP2, USP20, USP21, USP3-AS1, USP30, USP31, USP35, USP37, USP39, USP42, USP43, USP46, USP47, USP48, USP5, USP53, USP54, UTP11, UTP14A, UTP14C, UTP15, UTP6,
UTRN, VAC14, VAMP2, VAMP5, VAMP7, VANGL1, VAPB, VARS1, VARS2, VASH1, VASH2, VASN, VAV1, VAV2, VAX2, VCAM1, VCAN, VEGFA, VEGFB, VEGFD, VENTX, VEPH1, VEZF1, VEZT, VGF,
VGLL1, VGLL2, VIL1, VILL, VIPR1, VIPR2, VIRMA, VLDLR, VMO1, VNN3P, VPREB3, VPS11, VPS13A, VPS13D, VPS18, VPS25, VPS33A, VPS35L, VPS37C, VPS37D, VPS45, VPS52, VPS53, VPS54, VPS72,
VRK2, VRK3, VRTN, VSIG10L, VSIR, VSTM2B, VSTM2L, VSTM5, VSX1, VTA1, VWA3A, VWA3B, VWA5B1, VWA5B2, VWA7, VWA8, VWC2L-IT1, VWDE, WARS1, WASF1, WASH2P, WASHC2C, WASHC5, WBP1L, WBP2,
WBP2NL, WBP4, WDFY3, WDFY3-AS2, WDFY4, WDPCP, WDR11, WDR13, WDR17, WDR25, WDR26, WDR31, WDR37, WDR41, WDR46, WDR5, WDR5B, WDR6, WDR62, WDR64, WDR7, WDR72, WDR76, WDR81, WDR88,
WDR90, WDR97, WEE1, WEE2, WEE2-AS1, WFDC10A, WFDC10B, WFDC11, WFDC13, WFDC2, WFDC5, WFDC6, WFIKKN1, WFIKKN2, WFS1, WHR1, WHRN, WIF1, WIPF1, WIPF2, WIPF3, WIPI1, WLS, WNK1, WNK2,
WNK4, WNT1, WNT11, WNT16, WNT2, WNT2B, WNT3, WNT3A, WNT4, WNT5A, WNT5B, WNT6, WNT7A, WRAP53, WRN, WSB1, WSCD1, WSCD2, WT1, WT1-AS, WTAP, WTIP, WWC2, WWP1, WWP2,
WWTR1, WWTR1-AS1, XAB2, XCL1, XDH, XK, XKR7, XKR8, XKRX, XPA, XPC, XPNPEP1, XPO4, XPO6, XRCC6P5, XRN2, XRRA1, XTBD1, XXYLT1, XYLB, XYLT2, YAP1, YARS2, YBX3, YEATS2,
YIF1A, YIPF3, YIPF7, YPEL3, YPEL5, YRDC, YWHAH, YWHAH-AS1, YY1, YY1P2, ZACN, ZAP70, ZAR1L, ZBBX, ZBED3, ZBED3-AS1, ZBED5, ZBP1, ZBTB16, ZBTB17, ZBTB20, ZBTB25, ZBTB33, ZBTB38, ZBTB39,
ZBTB40, ZBTB42, ZBTB43, ZBTB44, ZBTB45, ZBTB47, ZBTB48, ZBTB7B, ZBTB7C, ZC2HC1C, ZC3H10, ZC3H12A, ZC3H12C, ZC3H12D, ZC3H18, ZC3H6, ZC3H7A, ZC3HAV1L, ZCCHC12, ZCCHC14, ZCCHC24, ZCWPW1, ZCWPW2, ZDHHC14, ZDHHC18,
ZDHHC19, ZDHHC2, ZDHHC4, ZDHHC6, ZDHHC8, ZDHHC9, ZEB2-AS1, ZFAND1, ZFAND2B, ZFAND4, ZFAND6, ZFAT, ZFHX4, ZFP91, ZFP91-CNTF, ZFX, ZFYVE16, ZFYVE21, ZFYVE26, ZFYVE27, ZFYVE9, ZHX2, ZKSCAN2, ZKSCAN4, ZKSCAN7,
ZMAT2, ZMAT3, ZMAT5, ZMIZ1, ZMIZ1-AS1, ZMIZ2, ZMYM2, ZMYM3, ZMYM4, ZMYM5, ZMYM6, ZMYND11, ZMYND15, ZMYND8, ZNF10, ZNF106, ZNF134, ZNF154, ZNF17, ZNF174, ZNF182, ZNF185, ZNF197, ZNF2, ZNF200,
ZNF205, ZNF207, ZNF211, ZNF213, ZNF227, ZNF236, ZNF250, ZNF271P, ZNF274, ZNF275, ZNF276, ZNF277, ZNF280D, ZNF282, ZNF287, ZNF317, ZNF318, ZNF319, ZNF32-AS2, ZNF331, ZNF345, ZNF350, ZNF362, ZNF365, ZNF366,
ZNF382, ZNF385B, ZNF385C, ZNF385D, ZNF395, ZNF397, ZNF407, ZNF408, ZNF414, ZNF420, ZNF423, ZNF438, ZNF444, ZNF446, ZNF449, ZNF462, ZNF474, ZNF496, ZNF503, ZNF513, ZNF518A, ZNF518B, ZNF532, ZNF550, ZNF567,
ZNF568, ZNF574, ZNF583, ZNF584, ZNF592, ZNF598, ZNF608, ZNF609, ZNF620, ZNF628, ZNF629, ZNF630, ZNF638, ZNF641, ZNF667-AS1, ZNF672, ZNF683, ZNF684, ZNF691, ZNF697, ZNF703, ZNF704, ZNF71, ZNF710, ZNF711,
ZNF74, ZNF75A, ZNF770, ZNF774, ZNF777, ZNF782, ZNF79, ZNF8, ZNF804B, ZNF805, ZNF827, ZNF835, ZNF839, ZNF852, ZNF862, ZNG1A, ZNG1C, ZNHIT3, ZNRF2, ZNRF3, ZNRF3-AS1, ZNRF4, ZP1, ZP3, ZPBP2,
ZPLD1, ZRANB2-AS1, ZSCAN10, ZSCAN20, ZSCAN25, ZSCAN26, ZSCAN30, ZSCAN32, ZSWIM1, ZSWIM5, ZSWIM8, ZUP1, ZWILCH, ZWINT, ZYX, ZZEF1, ZZZ3
